GO term: flavin adenine dinucleotide metabolic process
Species: Arabidopsis thaliana
Database: Gene Ontology annotations
Description: The chemical reactions and pathways involving flavin adenine dinucleotide, which acts as a coenzyme or prosthetic group of various flavoprotein oxidoreductase enzymes.
Identifier: GO:0072387
Synonyms: FAD or FADH2 metabolic process; flavin adenine dinucleotide metabolism; flavin-adenine dinucleotide metabolic process
Parent terms: is a nucleotide metabolic process; is a flavin-containing compound metabolic process
Child terms with annotated genes: FAD metabolic process (4); flavin adenine dinucleotide biosynthetic process (3)
Aspect: biological process
Evidence codes: IDA direct assay; IEA electronic annotation; IMP mutant phenotype; ISS sequence or structural similarity

Genes annotated directly (2):
- CRY1 (cryptochrome 1): involved in, IDA PMID:21467031; IDA PMID:25157750; IMP PMID:26313597; ISS; 1 more
- CRY2 (cryptochrome 2): involved in, IMP PMID:25428980; IEA

Further genes annotated to more specific terms (4):
- AT5G03430 (phosphoadenosine phosphosulfate (PAPS) reductase family protein)
- AT5G08340 (Nucleotidylyl transferase superfamily protein)
- AT5G23330 (Nucleotidylyl transferase superfamily protein)
- PHS1
